Compounds and their targets, Probes & Drugs
Organism: Homo sapiens

PD215742: ESR1 (cellular pActivity 6.12)
PD215736: ESR1 (cellular pActivity 6.14)
PD187354: ESR1 (cellular pActivity 6.16)
PD215724: ESR1 (cellular pActivity 6.17)
PD182213: ESR1 (cellular pActivity 6.18)
PD215726: ESR1 (cellular pActivity 6.24)
PD181967: ESR1 (cellular pActivity 6.3)
PD187334: ESR1 (cellular pActivity 6.32)
ERD-821: ESR1 (cellular pActivity 6.38)
ERD-852: ESR1 (cellular pActivity 6.41)
PD187171: ESR1 (cellular pActivity 6.42)
PD216423: ESR1 (cellular pActivity 6.43)
PD187318: ESR1 (cellular pActivity 6.46)
ERD-2141: ESR1 (cellular pActivity 6.53)
PD216421: ESR1 (cellular pActivity 6.6)
PD181974: ESR1 (cellular pActivity 6.62); ESR2 (cellular pActivity 6.62)
ERD-841: ESR1 (cellular pActivity 6.63)
PD181561: ESR1 (cellular pActivity 6.7)
PD181976: ESR1 (cellular pActivity 6.7); ESR2 (cellular pActivity 6.7)
ERD-840: ESR1 (cellular pActivity 6.77)
ERD-843: ESR1 (cellular pActivity 6.89)
LY117018: ESR1 (cellular pActivity 6.92); ESR2 (cellular pActivity 6.92)
PD216429: ESR1 (cellular pActivity 6.93)
PD181830: ESR1 (cellular pActivity 6.96)
PD181829: ESR1 (cellular pActivity 7.07)
PD216427: ESR1 (cellular pActivity 7.1)
PD181563: ESR1 (cellular pActivity 7.12)
PD181975: ESR1 (cellular pActivity 7.16); ESR2 (cellular pActivity 7.16)
SNIPER(ER)-105: ESR1 (cellular pActivity 7.16); XIAP (cellular pActivity 8.14)
PD216425: ESR1 (cellular pActivity 7.2)
SNIPER(ER)-104: ESR1 (cellular pActivity 7.21)
SNIPER(ER)-131: ESR1 (cellular pActivity 7.28); XIAP (cellular pActivity 7.6)
PD181968: ESR1 (cellular pActivity 7.3)
TAMOXIFEN METHYL IODIDE: ESR1 (cellular pActivity 7.33)
SNIPER(ER)-113: ESR1 (cellular pActivity 7.35); XIAP (cellular pActivity 7.0)
PD181828: ESR1 (cellular pActivity 7.38)
PD181562: ESR1 (cellular pActivity 7.4)
PD181827: ESR1 (cellular pActivity 7.43)
ERD-9096: ESR1 (cellular pActivity 7.49)
ERD-842: ESR1 (cellular pActivity 7.51)
